Disease: cataract 15 multiple types
Species: Homo sapiens
Database: GenCC gene-disease validity submissions
Identifier: MONDO:0014110

Genes (1):
- MIP (major intrinsic protein of lens fiber): strong (autosomal dominant, Ambry Genetics); strong (autosomal dominant, Labcorp Genetics (formerly Invitae)) PMID:8563764 PMID:10802646; definitive (autosomal dominant, G2P) PMID:10802646 PMID:10937580; strong (autosomal dominant, PanelApp Australia) PMID:10802646 PMID:16564824
